vincristine
Homo sapiens, Probes & Drugs

Targets (25):
- TUBA4A (tubulin alpha 4a): inhibitor; biochemical pActivity 6.3; drug target
- TUBB8 (tubulin beta 8 class VIII): inhibitor; biochemical pActivity 6.3; drug target
- TUBB2B (tubulin beta 2B class IIb): biochemical pActivity 5.75
- TUBB3 (tubulin beta 3 class III): inhibitor; biochemical pActivity 6.3; drug target
- MAPT (microtubule associated protein tau): biochemical pActivity 4.45
- TUBA3C (tubulin alpha 3c): inhibitor; biochemical pActivity 6.3; drug target
- TUBA1C (tubulin alpha 1c): inhibitor; biochemical pActivity 6.3; drug target
- SLCO1B3 (solute carrier organic anion transporter family member 1B3): biochemical pActivity 4.59; cellular pActivity 4.98
- HTT (huntingtin): biochemical pActivity 7.75
- HIF1A (hypoxia inducible factor 1 subunit alpha): biochemical pActivity 7.2
- TUBB1 (tubulin beta 1 class VI): inhibitor; biochemical pActivity 6.3; drug target
- TUBB6 (tubulin beta 6 class V): inhibitor; biochemical pActivity 6.3; drug target
- TUBB2A (tubulin beta 2A class IIa): inhibitor; biochemical pActivity 6.3; drug target
- TUBB4A (tubulin beta 4A class IVa): inhibitor; biochemical pActivity 6.3; drug target
- TUBA1B (tubulin alpha 1b): inhibitor; biochemical pActivity 6.3; drug target
- TUBB (tubulin beta class I): inhibitor
- TUBB4B (tubulin beta 4B class IVb): inhibitor; biochemical pActivity 6.3; drug target
- GAA (alpha glucosidase): biochemical pActivity 4.6
- LMNA (lamin A/C): biochemical pActivity 8.26
- ABCC1 (ATP binding cassette subfamily C member 1 (ABCC1 blood group)): cellular pActivity 4.16
- TUBA1A (tubulin alpha 1a): biochemical pActivity 6.66
- TUBA3E (tubulin alpha 3e): inhibitor; biochemical pActivity 6.3; drug target
- SLCO1B1 (solute carrier organic anion transporter family member 1B1): cellular pActivity 4.37
- RORC (RAR related orphan receptor C): biochemical pActivity 4.7
- PTGS1 (prostaglandin-endoperoxide synthase 1): biochemical pActivity 5.1
